# alpha DNA polymerase:primase complex

Organism: Homo sapiens
Source: Gene Ontology annotations
Aspect: cellular component
Evidence codes: IBA biological aspect of ancestor; IDA direct assay; IEA electronic annotation; IPI physical interaction; TAS traceable author statement

A complex of four polypeptides, comprising large and small DNA polymerase alpha subunits and two primase subunits, which are capable of catalyzing the synthesis of an RNA primer on the lagging strand of replicating DNA and the subsequent synthesis of a small stretch of DNA. The smaller of the two primase subunits alone can catalyze oligoribonucleotide synthesis.

Genes annotated directly (5):
- MCM3 (minichromosome maintenance complex component 3): part of, TAS PMID:1549468
- POLA1 (DNA polymerase alpha 1, catalytic subunit): part of, IDA PMID:2175912; TAS PMID:2243771; IDA PMID:22465957; IDA PMID:26975377; 4 more
- POLA2 (DNA polymerase alpha 2, accessory subunit): part of, IDA PMID:22465957; IDA PMID:26975377; IPI PMID:26975377; IDA PMID:8026492; 2 more
- PRIM1 (DNA primase subunit 1): part of, IDA PMID:26975377; IPI PMID:26975377; IDA PMID:8026492; IBA; 1 more
- PRIM2 (DNA primase subunit 2): part of, IDA PMID:26975377; IPI PMID:26975377; IDA PMID:8026492; IBA; 1 more

Identifier: GO:0005658
Synonyms: DNA polymerase alpha:primase complex; heterotetrameric polymerase alpha holoenzyme
Parent terms: is a DNA polymerase complex; is a nuclear DNA-directed RNA polymerase complex; part of nuclear replisome
